Transcription factor: WRKY28 (AT4G18170) (part 4 of 4)
Species: Arabidopsis thaliana
Database: AGRIS AtRegNet

DAP-seq targets, PMID 27203113, continued:
PIF4, AT1G50280, AT5G19860, AT1G64590, NPR4, AT1G56310, GSTF7, CDPK1, RBP45A, AT5G05400, AT1G51890, AT4G14615, AT1G53345, AT1G53110, OPCL1, PME2, AT1G01440, WOX13, AT3G58676, AT2G22530, HA2, AT5G62260, TBL4, AT3G59880, UMAMIT24,
AT2G04210, AT4G30180, AT3G62455, AT1G55615, HDA9, D6PKL1, MYB36, AT4G06572, DELTA-OAT, AT5G18220, AT4G12010, HIPP25, MEE23, AT2G42370, AT5G20950, MTR4, LRB1, DEG3, AT3G59730, AT5G15870, PP2-A14, AT2G43590, DOF2, ABI4, AT4G08250,
AGL12, AT4G01090, AT1G48430, AT5G65925, AT1G46552, AT3G07750, AT5G49448, AT5G47070, AT3G45050, WRKY53, AT4G27052, AT4G15070, QQT2, AT4G20730, AT1G35700, AT5G21940, NCED5, AT5G57210, AT1G52330, GLK2, AT2G33710, AT5G42830, AT3G26610, PP2-B1, AT4G11630,
AT5G15740, AT3G44700, AT4G34170, MYB61, PRAF1, AT5G50070, AT5G56890, AT4G21500, AT3G29180, AT1G75388, AT1G47810, AT2G27560, AT2G04047, MYB7, AT4G16670, AT4G17010, APX2, AT1G60970, AT2G39170, AT1G35340, AT4G11940, UVI4-LIKE, AT3G17225, CAT2, SNM1,
AT3G23600, AT1G64140, AT2G16380, AT3G44160, AT3G15130, AT1G46192, COR27, NRT1.7, bHLH38, AT1G12340, CST, AT3G03855, AGL46, AT2G41810, SPP2, AT5G40960, AT2G44070, AT1G26660, AT4G18650, AT5G03705, ADF5, AT1G13370, AGL57, CIPK19, AT5G29890,
VIP5, AT1G06070, AT1G21326, AT3G11850, RK2, ABC1, MEMB11, AAE13, PI, AT2G29995, MIR168a, AT5G49580, ATNTH1, AT4G40050, CKX3, AT5G41250, MYBL2, AT1G05085, AT3G43420, IQD22, AT3G42803, BNS, AT3G10300, AT4G22305, AT2G31730,
AT3G46730, GSTF2, PRE5, ACLA-1, AT2G04515, AT5G45740, AT1G74010, CRCK3, SUC5, SPDS3, AT5G42740, PUB12, RTFL2, AT5G52840, AFB2, AT5G29613, AT1G72060, AT3G02610, AT1G68360, AT5G12890, AT2G34950, AT2G40250, AT4G15030, AT5G51180, EB1a,
AT4G01280, AT1G55915, AT1G71950, AT5G25070, AT1G11160, SMZ, AT3G51370, AT4G16530, AT5G55330, CAM9, AT1G55221, UBP1A, DEG12, AT3G58060, AT4G25672, BLH1, MTPA1, AT1G21320, SYP73, AT5G62760, IAA9, AT1G14650, CPK21, VIK, AT1G61840,
AT3G25495, AT4G06619, TRM34, AT1G06720, DWA3, AT4G17000, LSH10, AT5G40470, AT5G54365, AT5G38270, BOB1, AT3G56610, TEM1, AT4G25692, AT5G07310, AT4G27220, MYB31, AT3G24210, AT5G48860, AT2G43700, AT4G13500, AT1G56480, AT5G08680, RIPK, AT5G21280,
AT1G12440, AT1G51270, AT1G76370, AT5G14940, AT5G10040, AT1G04990, AT1G20540, SAD1, AT1G27695, MIR2111b, AT4G09060, OMT1, AT3G56770, AT5G51520, NdhT, AT3G23040, AT4G35750, AT1G11500, AT3G48630, AT3G18535, AT1G02610, MAML-4, AT2G38304, AT5G18180, SK15,
AGL33, MYA2, AT5G06540, AT4G36640, AT1G37036, AT3G46616, AT1G57650, SDR3, AT2G33350, AT4G00560, AT3G11530, AT4G18660, RTFL17, AT2G22760, AT1G77500, AT5G39490, MYB29, AT2G38160, CBP60G, AT2G16592, AT1G21160, AT4G33800, CBL1, RR10, LUL4,
EXO70H7, RGD3, EMB2744, GATL4, AT5G23340, AT2G03900, AT1G63230, AT4G20000, PGSIP2, AT5G23430, ATRZ-1A, SRS5, AT2G24735, EDA18, EMB2785, EFR, AT5G03700, AT5G58340, AT1G80610, AT4G16650, PEPR1, AT2G20070, PYR4, DL1C, AT2G35910,
AT3G29640, HR2, AT1G51790, AT1G53360, FMO1, AT3G16180, AT3G02420, AGP11, PUB23, AT1G34050, AT5G14460, AT3G25725, AT5G37445, MYB43, NHL2, AT5G67120, HDG11, SEC3B, MSL3, AT1G11055, AT4G39060, ZIP3, CYP71B7, AT1G48640, AT4G29905,
CGLD27, AT3G07200, PSK6, AT5G57785, RPT2a, AT5G54240, AT4G27450, PME38, AT5G11290, AT3G03852, AT1G72600, AT2G05803, AT1G69470, AT2G47560, bZIP3, AT3G16840, APPB1, AT5G35960, AT5G56745, E2F3, AT1G75000, AT5G09290, NDT1, EMB1290, AT3G28925,
GLP4, BBX28, emb1703, AT2G02061, CSN5A, AT3G23270, RGXT3, HOG1, AT3G53100, RSH3, AT1G65710, AT2G12500, AT1G18360, AT4G28160, AT2G02440, AT3G48760, AT1G05140, AT3G21980, ABCG31, ABR1, UGT78D3, AT2G39415, AT5G28310, AT5G25320, AT1G58130,
AT2G28940, MYB4, AT3G27950, AT3G50340, AT4G15720, AT5G26630, AT3G51440, AT1G22060, MYB16, ASA1, AT3G54150, GATA4, AT1G20280, AT3G50040, MES17, AT5G17960, AT5G39540, AT5G61490, IQD24, AT2G22942, AT1G06170, AT4G18740, AT1G50130, MVD1, CPK26,
AL3, GPAT2, AT2G41178, MAG2, AT4G04340, UPL7, AT3G56410, ARFB1B, AT4G03340, AT1G61420, AT5G14980, AT2G23890, AT4G06682, AT5G62420, AT3G17140, AT2G43871, AT4G15080, AT1G11572, AT3G07460, AT5G28280, AT1G21327, AT5G11970, AT5G21130, GBF3, MIR159c,
PHT3;2, RABH1d, LNG1, AT4G02325, AT4G37685, AT3G57320, LOV1, EXPA14, ZCF125, AT5G44585, AT1G79720, AT1G03440, AT4G33620, LTL1, AT2G23300, AT1G61090, AT3G19940, AT4G29450, AT3G03020, CSLE1, AT5G45630, AT1G30350, NRT2.2, SHN3, AT1G28740,
ATCRT1, AT1G11090, AT2G20590, AT1G07128, AT1G05400, PUB18, AT1G15470, AT4G31320, AT4G31350, HPT1, AT5G35970, DCI1, AT4G02005, AT3G12340, AT5G37160, AT2G05760, MSH1, CSTF77, AT5G39010, AT4G16830, MYB68, AT5G57290, AT4G03800, WAKL6, AT3G23200,
KTI1, NP2, AT3G33130, AT1G33480, AT5G64460, RAB7B, AT3G56810, THE1, AT5G16700, AT5G24610, AT1G70400, AT1G07270, MET1, AT2G37910, ARC5, AT1G26330, AT2G28960, AT5G60966, AT5G11720, AT5G64380, GSTZ1, AT1G14330, FCLY, AT3G57540, UGT76B1,
AT3G16560, AT1G62770, AT5G49945, AT1G66930, AT2G44120, NUDX13, WAT1, SK18, BCDH BETA1, GDI1, MTM2, AT1G61475, AT2G43720, AT3G24570, AT5G56980, JAL31, AT2G03913, COPT6, NAC075, MAPKKK15, RIC10, AT2G28750, MYB82, TAS3, AT5G50350,
AT1G33740, AT5G42190, AT1G11490, AT4G16195, APS3, AT2G25790, SCPL32, TRM15, BLH11, ROT3, CUL3, AT1G45180, CYP86A4, CSLA03, TED3, AT1G04555, AT1G29670, FAB1B, AT2G46940, AT5G36290, AT5G59190, LSU1, AT2G13706, AT4G15710, AT2G45670,
AT4G28460, GATL5, AT1G63580, AT1G21550, AT3G13624, NAPRT2, AT5G49950, MIR166f, IAGLU, NP1, AGL91, NUA, CML11, AT3G11810, GUS2, AT2G04510, HYP1, AT2G33890, AT5G06490, AGL66, AT3G56300, AT5G58280, PHYE, PYRB, AT2G33051,
XTH20, IGMT5, AT3G59765, AT3G62422, AT3G62780, AT3G61240, AT2G20100, ALMT12, WOX10, BZIP27, AT5G39090, AT1G77310, ACHT5, AT1G28640, AT5G47150, BBX18, ASL1, FRK1, TAS1C, BRG1, TRFL6, AT3G46280, ACR11, AT1G65850, ATGLR1.2,
TBL21, OBE1, AT5G56570, AT3G61185, AT1G29060, CRF5, AT5G22315, AT4G22730, AT1G14780, AVA-P4, AT4G08780, MTHFR1, AT1G14340, ACD2, SLD1, WRKY23, AT3G01960, AT5G60760, AT3G26720, PnsL4, U2.2, AT3G22430, ALF5, CA1, AT2G44940,
AT3G09890, AFO, AT2G18830, IGMT3, RHS8, SSI2, BSL1, AT4G21215, AT2G25305, AT2G23910, PANK1, DUR, AT1G53350, RLP38, AT5G19240, AT5G04920, AT4G37030, AT5G50860, GG1, AT1G47880, GDH2, XPO1B, AT3G16900, AT4G15660, AT4G00890,
AT3G14025, TOPII, AT2G41730, EMB2421, PLP6, CKA3, AT1G36130, AT3G49210, AT2G30480, AT1G52900, NAC102, AT3G60170, AT4G34300, MSL6, AT4G27657, AT5G01230, AT2G01250, PEN1, EMB2766, AT1G07160, AT1G30060, AT1G35461, TAP46, PME61, AT4G23215,
AT2G47540, CARB, POK, AT5G19350, GLR1.3, NPR3, AT4G24015, HR3, CML37, AT1G24600, AT4G18540, AT3G28040, AT1G27210, CBSX4, OASB, AT5G38810, AT1G02380, MYB78, AT5G46890, MOS11, AT1G03740, CINV2, AMT1;3, AT4G11655, AT1G22550,
AT1G43910, EXO, AT2G18110, AT2G37730, AT1G60630, AT5G66820, AT3G27390, AT3G60860, AT1G19240, FLDH, AT4G04408, AT4G09300, AT1G28840, AT1G04140, AT5G59680, ATSAC1B, CYP51G2, AT3G53430, AT3G50620, AT3G52950, FLA1, AT3G29792, AT5G24690, AT2G26050, TRFL8,
UBP20, AT5G50335, AT1G30600, AT4G25610, AT1G07885, GlcNAc1pUT2, AT1G14460, HDG2, CHR34, PTB1, AT3G44757, AT1G01500, TPS04, AT1G55550, AT2G22510, AT1G18830, AT2G27320, ATCHX8, AT1G66460, AT1G52720, TIC110, KIPK, CDL1, FEY, AT3G10580,
AT4G36960, DRIP1, RDUF2, AT2G44198, AT1G57690, AT5G53710, RGLG4, AT1G17930, AT5G59070, AT3G20980, AT4G19250, GAUT6, AT4G24420, AT1G61890, AT1G61470, GID1A, AT3G55230, PDE135, RLP2, NUDT10, AT3G28630, MEE47, AT3G62570, AT2G44210, AT4G01890,
AT4G39360, LBD41, AT3G07080, AT2G07190, AT5G62460, AT5G18150, XTH3, TPR7, AT5G57535, ML4, AT2G44380, AT5G32628, AT2G33090, RGL1, AT5G22788, AT3G62640, AT3G18460, AT4G34950, AT1G70380, AT1G33430, URE, CYP86A2, AT5G25360, AT4G33890, AT2G44798,
AT2G26370, AT5G42760, AT5G13620, AT2G29810, AT3G52630, LOX1, AT1G03457, AT2G03510, AT5G14860, ICK1, AT2G31990, AT3G60150, AT4G02830, CER9, AT2G45360, A/N-InvB, FRU, GPP1, RABC2b, BXL3, AT4G37830, AT1G65940, AT3G61117, AT1G42602, AT1G66250,
ASHH3, AT5G44375, AT2G37670, AT1G35330, AT2G14290, BGLU1, AT1G47540, AT5G46490, AT1G34570, AT3G45420, EDS16, FAR8, NAC032, AT5G46871, AT3G21351, AT5G44390, AT3G26240, AT1G49032, DFL1, AT3G57110, MIOX2, ASY3, hemb2, AT5G65660, CPZ,
AT5G38250, UVH1, AT1G65541, AT5G59350, AT2G17036, AT3G59200, CAS1, AT4G04495, AT4G25320, AT1G43775, FD, UGT74F1, ATN1, CYCA2;1, AT3G47580, AT3G19800, AT4G24130, AT1G02160, AT5G26805, AT3G46480, AT4G04630, AT3G11680, TLP1, AT2G14760, HSL1,
AT1G29540, ATS3, MIR164b, AT2G40008, AT5G40920, ADT1, PYL3, AT5G01380, AT4G10720, AT1G77932, LACS9, AT3G15800, PP2-B8, ILR2, AT3G27090, AT1G55440, AT4G09850, AT5G07150, CB5-A, AT5G52710, SAC8, CYCD6;1, AT3G20885, AT1G12670, BGLU17,
AT2G32315, COBL2, AT5G61260, AT1G42980, scpl28, AT1G76065, AT5G15610, AT3G42796, UBC20, AT1G22040, AT2G05090, UGT74D1, WAK4, AT4G21192, PDF2.1, AT3G22180, AT1G23840, AT4G16960, AT5G10605, GAE6, AT2G22160, AT3G27150, AT1G79150, AT5G09462, RPS2,
CA2, AT5G23903, AT3G23080, UBP21, HEMA1, AT4G14370, AT4G29390, NEK3, AT2G06280, AT3G05725, AT1G29600, GRP2, SYP121, AT5G48730, P1R1, AT4G12490, AT1G30050, SULTR3;4, AT4G21902, AT1G17495, AT4G32700, AT2G09900, AT2G28390, AT1G44125, RTV1,
AT2G17000, CLE12, AT5G47950, AT3G61370, RABA1d, NUB, AT1G48340, AT1G22810, emb1967, NAC046, SPHK2, AT1G74440, BNQ2, ELF6, AT2G05330, AT5G42905, XK-2, AT1G15400, ckl3, AT3G04750, LCR29, AT5G27280, AT4G06646, AT1G48090, CDKB2;2,
AT1G70550, AT2G46493, TBP1, RAN4, AT3G08930, POR C, AT3G45935, AT2G18820, AT1G63855, RMR1, ERD3, FLK, AT3G07273, AT3G61270, CCR4, LON1, UGT71B5, CYP71B23, AT1G23030, AT4G25030, AT4G31398, CKL2, AT4G05030, AT3G07920, ORP1C,
AT2G39400, LBD18, AT5G41290, DTA2, OXS2, AT5G55790, AT5G60570, VAMP725, AT5G03640, AT1G13609, NAC2, CNGC3, RING, AT1G34750, SK32, ABCC11, AT3G27970, ERD6, RGLG2, WLIM1, AT2G43610, AT1G44286, CSLC6, DMP1, AT4G12617,
RNR1, AT3G46340, AT5G01090, AT2G47200, AT1G65150, AT5G53880, AT3G30200, AT2G04490, AT5G25920, AT2G22790, AT4G03540, AT1G66480, KCS15, AT1G16750, AT2G27315, AT2G27936, AT4G28940, AT2G08986, AT5G45240, AT5G53635, B120, AT4G00880, TPX2, CRK41, AT4G20250,
HEMA2, CAM6, AT1G42525, AT3G54500, IQD6, AT1G17360, AT1G50450, AT5G39770, AT4G36140, ASB1, RAC6, WOX8, AT2G39490, AT5G41310, AT2G25420, FBH3, GRF13, AT4G39780, AT3G27845, PFA-DSP2, ATL15, AT2G15780, HISN5B, PUB24, AT4G39380,
STN7, AT4G12360, TAA1, AT4G18335, AT1G64355, HESO1, AT5G46900, AT1G44000, AT1G11730, HB53, AT1G09620, LAF3, AT1G57700, AT5G18350, AT4G22214, AT4G14060, AT5G43310, AT2G44430, CRK23, AT4G03230, SPD1, emb2170, AT3G30212, AT5G01200, AT1G17640,
CYP707A3, AT2G20010, AT2G07570, UXS4, NTRA, AT4G18000, AT5G37740, AGO4, AT5G41100, AT2G31018, AT5G18370, AT1G71110, AT4G08035, emb1644, AT3G29330, AT3G10250, CRCK2, COL9, ZAR1, AT5G16240, AT1G32780, MIR829, MAP65-2, AT4G36210, MLO15,
AT4G20830, AT5G22990, PRR2, AT1G48100, GRF3, LSH4, AT3G18952, AT3G05440, AT1G78480, MYB87, MENG, CT-BMY, AT5G07430, APE1, PHT1;9, HCEF1, AT1G77580, AT3G58280, AT4G06551, APRL6, AT2G42835, AT1G76520, HUB1, AT1G43860, AT5G46610,
AT5G50460, ELF4-L1, AT1G75640, AT5G58660, AT1G06100, AT1G35115, AT1G32740, AT4G24730, AT2G14900, AT2G17110, AT1G72855, AT3G22350, AT1G28850, AT5G54569, AT1G76440, WRKY30, AT1G09195, AT3G50280, MUB4, AT3G49150, AT3G45245, AT3G44940, NUDX25, NF-YA10, AT4G04745,
AT5G65590, AT5G48900, LGT9, AT2G21905, AT4G06534, LCR36, AT2G23321, AT5G03100, AT1G03610, AT5G62140, HVA22A, AT1G19968, AT3G63095, AT3G25400, AT5G37130, NAD-ME1, AT5G07315, ALP, AT3G48140, AT1G21920, AT5G05965, PLT2, DGS1, AT4G34380, AT3G15960,
AT3G02010, AT2G31432, SPPL3, AT2G32170, AT1G27020, GYRB2, AT5G20840, AT3G49550, AT5G06740, AT3G27910, AT5G48680, AT2G36650, SUVH2, WAKL2, AT4G01460, SPX4, SMAP1, AT4G08310, AT1G76970, AT2G17695, AT5G37474, CEN2, HERK2, AT4G22980, AT4G13455,
AT2G32179, AT5G03890, BPS3, SMG7, AT1G29360, AT1G23940, AT5G01660, AT4G33060, AT1G55265, CIP4, AT3G54880, FAR1, WNK7, UBC26, AT3G48770, AT5G60548, AT1G67900, YUC5, GGH3, AT1G07190, AT5G05180, AT1G02360, AT2G28370, AT3G62070, AT3G49810,
GASA4, AT5G27705, AT5G53010, COBL8, AT3G15470, AT2G22220, CSD1, ALD1, AT3G13525, AT5G29635, AT1G35660, AT2G24240, CYP78A8, AT4G22650, AT5G03420, AT1G42430, BETAG4, PSD, ARF19, CXXS1, AT5G42050, AT5G22040, AT1G33100, VPS35B, CML43,
APY1, AT1G62370, AT3G45093, AT2G38870, TPP, GA2OX5, AT4G34500, CDF2, AT5G38975, AT2G37440, AT2G34330, AT5G54780, AT5G37750, AT2G05780, ARGOS, AGL15, AT1G68330, CPK30, AT1G10652, MYB108, AT1G56300, AT5G09976, AT4G22440, AT1G51160, AT1G65985,
NSH5, AT1G09490, CYSA, AT5G20890, PLDDELTA, HB24, AT2G20463, YDA, AT5G55550, AT4G08230, AT3G58510, MKK2, GATA14, AT1G61460, BHLH101, CER7, AT2G41440, AT1G47813, AT5G05190, CYCT1;1, AT5G61370, CYP86C3, AT2G47500, AT1G16510, AT2G26790,
AT2G25430, CSN6B, AT5G40981, AT2G16895, AT1G23201, AT1G48280, TSD2, ABCB4, AT1G11655, RS3, ARGAH1, AT2G20142, MCA1, AT5G11010, NMD3, AT2G13975, RLP7, SCRL10, AT5G05330, TMKL1, AT5G51270, AT5G60280, CRS1, AT5G08540, AT1G02260,
AT1G49750, AT5G41810, AT3G46990, AT2G07704, MES9, AT2G18150, AT1G48680, TLP7, TRM18, AT1G74790, AT3G54160, EMB2773, ATH9, AT1G47435, AT2G11240, AT1G41850, AT3G13480, RCI2A, AT3G48208, THY-1, AT3G17270, ESE3, AT1G34770, AT3G22160, PHYLLO,
CHR5, AT1G73020, AT5G06750, TIM, AT5G52750, AT4G15120, AT1G28281, ABCE3, AT1G12030, AT5G05050, AT2G17340, AT3G24420, AT1G56380, SUMO5, AT2G07521, MYB104, AT2G32030, IDD14, AT5G25560, AT5G42330, AT4G30380, AT2G26380, AT3G50210, AT1G24320, AT2G03020,
AT1G35300, AT2G14455, AT1G71290, AT3G50130, PSBR, AT1G76110, HIPL2, AT1G26420, AT2G06500, AT4G28900, AT5G10310, AT1G54440, AT4G04960, AT3G22030, PFD3, AT1G45238, AT2G33855, AT4G30040, AT5G32702, IAA7, AT5G52430, ATAUX2-11, AT5G20050, AG, AT5G55100,
AT1G58070, HINT 2, AT1G54200, AT3G22250, MET18, KEA6, AT1G02030, AT4G02950, SAUR36, AT1G05910, CRF4, AT3G18640, LPPepsilon1, AT1G31540, GRXC2, AT5G07580, AT3G46470, IDL3, WCRKC1, AT1G68440, SRO4, AT2G37030, AT5G46940, AT4G30470, sks9,
MDA1, AT3G28270, AT1G55770, AT3G20760, AT2G33630, AT5G64880, AT4G09930, AT1G23100, AT2G23210, AT1G72220, AT3G26430, PHYC, AT1G55650, AT1G50820, GNC, MIR173, ATG8H, AT1G10300, AT3G24680, AT1G64830, ARCK1, TBL8, AT1G43820, WRKY7, GRF2,
TRM28, MAPKKK13, FH4, PTAC17, NEK5, AT2G41835, AT5G16280, HMA3, NAC6, PLC1, AT1G33900, LCR17, AT1G72870, RABA1b, AT1G76940, AT4G26380, AT3G60090, AT3G53840, AT1G72141, AT1G62085, KCS1, WRKY10, HMGB2, AT3G04721, AT4G22666,
LDOX, AT3G51890, SUC2, AT2G31480, AT4G17250, UGT84A2, AT4G38070, FACE2, AT1G13550, AT3G58770, AT1G79120, SFP2, MYB50, AAP4, PRXR1, AT5G54020, AT5G39670, AT1G64540, AT4G11610, LOG6, AT2G34315, AT3G30110, AT1G33030, AT1G54890, TOPP1,
AT1G36970, APX6, AT3G29140, AT5G04310, RCD1, AT4G02120, AT1G17200, AT3G32027, AT4G01455, MYB3R-3, AT3G04590, AT1G76350, FRB1, BEH2, AT3G25099, AT1G73820, XTH28, AT1G17350, AT2G02510, GSR2, CYP708A2, AT1G37037, AT1G58225, PMS1, SAG101,
TPP2, FUS3, PIP, RABA4a, AT2G34670, WRKY49, AT2G32870, AUX1, AT3G61700, LPA2, PYD1, AT3G44810, RABA5E, BRCA1, AHP2, AT5G28830, PEX6, AGP4, AT1G27921, AT1G33450, AT2G39950, AT3G50170, CLE5, PG2, MORF4,
HMG2, ERD10, AT5G02670, EXO70H8, AT5G02330, AT5G07170, CAD9, MIPS1, AT1G35537, AT1G19835, AT1G30282, AT5G19230, NRPB12, ATMDAR2, AT3G57310, AT1G55460, AT5G53320, AT5G15300, AT3G18510, AT3G09010, AT1G54820, AT1G55660, AT1G70790, AT1G44760, AT5G27925,
PARP2, AT4G33905, AT4G18840, AT3G56320, AT3G44950, AT2G39518, AT5G13360, AT1G79910, AGO9, ASHR2, AT4G14780, AT5G55840, AT2G30890, AT1G77290, AT1G52910, AT2G06822, NAC047, CCP3, At17.1, NHO1, AT2G31625, AT4G17660, FUM1, AT1G47530, AT5G18900,
AT1G19390, GPAT3, DPL1, NDL2, AT4G01516, AT1G12460, PCS2, PAHX, AT5G12420, WRKY75, AT4G07332, ATPMEPCRB, AT4G00840, AT2G28660, HB-12, AT2G40205, DWF1, AT1G72950, AT3G25233, AT2G46620, AT2G32340, AT1G04970, AT5G55270, AT3G13630, AT5G61660,
AT2G30020, AT1G27330, PUB22, WRKY50, AT1G05700, PK1B, AT4G01880, SERPIN1, AT1G17230, PDE334, AT1G15350, AT2G37700, DJ1D, PME1, MIR777, MNS3, NAC061, AT4G09530, SYP111, GRP19, AT5G55610, SNX1, AT1G33110, AT1G22230, AT1G09800,
AT5G22545, SPK1, AT3G25680, NAC016, AT3G57730, AT1G31355, AT5G24250, BRM, AT3G46680, GLR2.9, VPS20.1, AT1G48490, AT3G62960, HO4, NUDT3, AT5G26970, SK 11, HRS1, DEL1, AT3G05905, AT5G06370, CPK27, AT2G42100, AT3G49330, AT1G66910,
AT1G51900, AT5G13400, LCR83, TRM5, CYP702A3, PDV2, AT2G15840, AT1G68680, PAP5, AT1G11320, AIRP2, AT1G59740, AT3G13070, AT5G06360, AT2G31902, TFL1, AT1G68810, EYE, ACR1, AT3G24750, AT3G01328, AT4G28070, UGE5, AT1G80930, AT4G00780,
AT1G63660, SVL2, AT2G23960, AT5G61330, AT3G14740, AT3G07720, CYP706A7, AT4G11190, BEL1, AT2G42310, AT3G58193, MPK4, AT5G24200, RHS19, AT5G28515, AT2G28010, SIP2;1, AT5G61100, HAK5, AT4G18630, MOR1, AT4G36370, AT4G11950, AT3G25630, AT5G24430,
AAP8, LHCA1, AT4G01860, MPK5, AT5G39570, TKI1, AT1G11630, AT2G21230, CHIP, AT3G06170, CYP82C2, AT1G75200, PYD2, AT1G76140, NAM, AT2G25460, AT3G30740, AT2G38090, AT3G12040, sks10, AT5G17830, CKS, MLO6, emb1067, AT1G34320,
scpl47, AT3G22968, AT2G24205, AT3G04350, AAE5, PUB14, AT2G36680, AT2G28570, AT3G52580, SKdZeta, AT3G50020, AT2G43500, AT5G25050, GSL12, AT4G10730, AT5G11220, AT5G47250, AT3G14205, AT5G58810, AT3G56060, AT5G57720, AT1G06700, MYB46, AT4G08630, AT2G33760,
AT5G36090, AT2G21010, AT1G15405, AT1G60110, AT3G32023, AT3G44955, ATRER1A, AT2G33950, AT1G44740, AT1G45244, AT1G09932, TAFII59, BPC5, AT1G56415, ELF4-L4, HSI2, AT1G47780, GH3.1, AT1G47860, AT1G47830, CDPK6, RABB1a, AT5G12410, AT1G61255, AT3G61545,
AT2G02730, ALB1, NIA2, AT2G44060, AT4G32140, AT5G36925, AT3G13437, AT5G15620, AT4G16835, HAC5, AGP10, AT2G28270, KPL, AT3G52530, PS2, RUP1, ZIP7, AT3G45200, ABCB12, PP2-B14, NDP1, AT2G29220, AT2G33847, LRX1, AT5G37442,
AT4G24100, AT2G18115, HDK, PHI-1, AT4G32930, ALMT9, CYP706A3, AT3G44410, AT2G28060, AT1G49900, AT2G28140, HGL1, AT4G13495, AT2G14090, AT4G28830, CRK20, AT1G18160, AT4G09130, EMB3103, AT1G55928, RLK1, AT5G46325, AT3G60920, SIEL, BLH2,
AT4G01780, FAH2, AT1G31274, AT1G18070, OBP2, NAC1, TRM14, AT1G78840, CYP94C1, TBL28, VSP1, AT4G08039, AT5G58100, PUB54, IPP2, ABCG4, AT3G30705, AT5G59080, AT1G64100, EMB975, VPS45, AT3G06620, GAD5, RLP19, BGLU46,
AT2G07100, BCAT-2, AT1G54385, AT4G03113, AT1G07175, AT2G20921, PSKR1, AT2G20780, AT3G61310, AT3G59150, AT5G17340, AT3G43450, AT3G23175, AT5G57747, AGL82, AT1G55535, GID1C, AT1G51645, AT5G19420, AT1G55700, AT5G18748, PLA-I{gamma}1, AT4G29260, scpl6, KCS12,
AT1G72820, AT3G21300, KAT3, AT2G17300, ABCB21, AT1G07700, ARO4, CB5-D, NCBP, HAP8, MYB120, AT3G01323, AT5G64100, AT5G52800, AT2G30985, AT5G33230, AT1G19470, AT4G22770, NF-YB1, AT3G22060, AT1G48120, EXO70E1, AT1G33200, AT4G01895, TPPB,
CTR1, AT2G04690, RPS4, AT4G39170, AT3G20270, AT5G39785, ACS11, AT4G11876, AT5G48710, MES1, AT1G55530, AT3G04200, LOG3, AT2G25370, AT2G13125, RHS16, AT4G39900, AIG2, OLI2, AT4G02200, AT1G24210, WPP3, GDPD3, AT1G52380, CYP71A21,
CRK31, AT5G45660, MOB1-like, AT1G61490, UMAMIT46, AT2G44220, ZF14, AT3G56880, AT1G58420, AT3G51130, ATMAP65-6, AT2G17060, LTP6, AT5G54870, AT5G10120, AT3G47610, ACA10, AT3G56870, AT5G39995, AT5G06670, AT1G04030, AT5G67050, APD2, AT4G12423, AT3G44180,
AT3G15650, AT4G37690, AT1G23110, AT5G66670, P4H5, AT3G23550, AT1G71350, AT3G18050, AT1G29320, AT5G27980, SRO2, AT2G20650, AT3G50610, VMA10, EMB2759, AT3G29036, AT4G38660, AT5G45030, AT1G66060, AT5G02950, AT3G58210, AT3G03280, AT1G45015, AT4G02650, AT3G48860,
AT1G63830, AT5G62710, AT4G37900, MAPKKK17, AT3G15630, ACT8, AT5G59990, RLP4, AT3G59110, AT2G31420, MIR160a, AT4G03020, AT5G66910, AT2G44780, AT4G23370, ABCC2, ERF14, MTHFR2, AT5G63170, AT1G10745, MIR839, AT1G19115, AT3G57480, RABA1f, AT1G14730,
AT3G07190, PTAC12, BGLU31, AT1G33970, EDA31, AT1G67270, AT4G23390, CYP705A3, AT2G22030, AT1G28080, CPK6, YAB5, BG_PPAP, AT3G62510, AT4G15775, AT4G38560, BIK1, LARP1a, AT3G44980, ROPGEF1, AT1G20360, PLC9, OPT1, AT3G54070, AT4G18340,
EIN3, LBD25, AT2G46735, ARR6, CALS1, LAG13, AT3G06750, NDPK2, ICR1, AT5G65290, MES6, AT1G30540, COBL5, MAPKKK21, AT5G18590, AT1G78020, AT5G44010, DL3, LCR5, GAPA-2, CLE19, AT5G52030, AT5G62350, AT1G60900, AT4G39840,
AT1G32172, AT5G11710, AT4G16141, AT3G27240, ATK2, AT5G35910, AT2G01070, AT2G30930, NUDT18, AT2G48000, AT1G62080, AT2G36370, HHP2, AT2G11950, P4H2, WAVH1, AT4G03440, AT5G11090, AMSH1, AT2G16660, AT3G04854, MEE29, AT2G34700, MIR391, ARF8,
AT4G27850, GA20OX3, ACC2, AT1G56660, AT1G09980, RALFL33, ML5, AT1G12190, MYB94, AT5G14730, AT1G06840, AT4G02340, GRF10, AT4G08380, AT1G54700, AT3G45620, AT3G07570, RIP4, PHT4;1, AT2G27520, RAB6A, AT5G24600, AT1G61370, AT5G55060, AT4G20920,
AT1G35600, AT2G40920, EBS1, AT2G13590, AT3G23171, AT4G22580, CYP87A2, AT3G49765, AT3G56750, BEH1, TIFY8, AT5G55560, AT4G14350, AT5G50130, AT1G33880, AT5G24316, PUM19, AT4G36530, AT3G14075, AT1G13000, ICS2, AT3G42050, AT4G16380, BGLU36, AT5G26330,
AT3G32455, CYP706A4, TI1, AT2G37435, RRA3, AT5G48130, AT1G36940, AT5G17140, DMT2, MIRO1, AT1G28770, AT1G72890, ABCB15, AT4G38300, AT4G37710, HSF A4A, AT4G00200, AT4G28420, GPCR, AT5G15000, AT5G59650, UCC3, AT3G19020, AT4G06632, AT2G36220,
DHAR3, AT3G05100, TPS2, KAC1, AT3G60961, PHT1;1, AT2G34380, MIR393b, KCS18, CBL6, AT2G43640, AT3G48490, AT4G23960, AT3G05155, AT5G10530, AT1G72700, TPST, EPC1, AT1G31150, AT3G44420, AT2G46995, RWP1, AT2G38510, AT5G05040, AT1G76670,
RECA1, AT3G60200, AT3G22700, LAZ1, alpha-ADR, AT5G46080, ACA11, IBR3, AT3G10460, ATSPO11-1, TEL2, ABCG28, AT3G46190, AT4G15545, AT5G66440, AT4G19970, AT1G14170, AT2G29250, PSKR2, AT4G22960, ATBCAT-5, AT4G01210, AT3G55672, ckl10, ARFD1B,
PIP5K1, AT5G36296, AT3G20610, AT5G57400, AT3G54000, AT4G14290, AT5G16880, AT2G42170, DIN10, AT1G03030, AT5G11140, AT3G57400, RLP16, AT3G21100, AT1G26620, FKGP, AT5G16070, AT5G57070, AGL97, AT5G11570, AT5G46910, MAP70-5, PGP10, BSK11, AT5G56900,
AT1G68400, NST-K1, AT3G52120, Cand3, AT5G19120, GH9B13, AT1G18210, AT3G22970, GPK1, AT5G13250, AT5G45510, ATE1, ATJ1, RMI1, AT2G41970, AT2G24165, MAA3, AT3G50337, DWF4, AT4G08730, GulLO3, DJ1F, AT5G57230, AT1G56460, AT4G21903,
AT5G08440, AT3G24530, OPT6, CYP705A22, AT5G35610, GORK, AT1G48980, AT5G54920, AT1G64610, PBL1, AT1G42420, AT1G67510, AT1G55365, RAD54, PAP27, AT4G09875, GRI, AT3G14880, AT5G64735, AT4G03380, AT5G55010, AT1G64910, REV, MLO14, AT4G11930,
ALDH6B2, AT1G47946, AT5G01750, AT5G04750, BTS, AT4G27840, AT3G47560, PUB17, AT4G26480, MRH2, AT4G32100, AT4G09110, AT1G15610, I-2, AT1G71910, KAN3, AGP20, PR1, PSD1, AT1G74580, AT3G55140, AT3G05545, AT4G26255, AT5G61940, AT5G12110,
AT4G22170, AT1G31400, AT3G03405, AT5G54200, CYP96A14P, AT1G10180, AT2G13110, AT4G04985, CLE43, AT2G30600, AT5G05430, AT1G21960, AT1G45242, MOS14, MGP1, AT1G15772, AT1G06650, AT2G38100, AT1G74770, MTO1
